Phenotype: decreased RNA level in stationary phase
Species: Schizosaccharomyces pombe
Database: PomBase single-locus phenotype annotations
Description: A cell phenotype in which the amount of RNA measured in a cell is lower than normal when the population in which the cell is found is in stationary phase. Total RNA or a specific RNA may be affected.
Identifier: FYPO:0004169
Synonyms: decreased transcript level in stationary phase; reduced RNA level in stationary phase
Parent terms: is a decreased RNA level

Genes whose perturbation gives this phenotype (4):
- nnk1 (serine/threonine protein kinase Nnk1): nnk1-35 (partial_amino_acid_deletion, Knockdown, cell growth assay) PMID:28108582
- cgs2 (dual-specifity cAMP/cGMP phosphodiesterase Cgs2): cgs2delta (deletion, transcript expression level) PMID:9372444
- hxk2 (hexokinase 2): hxk2delta (deletion, reporter gene assay) PMID:19266076
- phx1 (DNA-binding transcription factor, stationary phase-specific Phx1): phx1delta (deletion, transcript expression level) PMID:25102102
